Cell line expression cluster 24: Non-specific - Unknown function
Homo sapiens, Human Protein Atlas

Genes (427):
AAMDC, AASDHPPT, ABTB1, ACAD8, ACAT1, ACER3, AIP, AKIP1, ALG8, ALG9, ALKAL1, ALKBH3, ALKBH8, AMBRA1, AMY2A, ANAPC15, ANKRD13D, ANKRD49, ANO7, API5, APOBEC4, ARAP1, ARCN1, ARFGAP2, ARHGAP1,
ARHGAP20, ARHGEF12, ARHGEF19, ARL2, ARMH4, ARNT2, ART5, ATG13, ATG2A, ATG5, ATL3, ATM, ATP8A2, AVIL, BAD, BANF1, BBS1, BCL9L, BKGD, BMX, BRMS1, BTBD10, BUD13, C10orf53, C11orf24,
C11orf58, C11orf65, C11orf98, C2CD2L, CAPRIN1, CBL, CCDC146, CCDC15, CCDC82, CCDC86, CCS, CCSER1, CDCA5, CDK2AP2, CELF1, CENATAC, CEP164, CEP295, CEP57, CERS6, CFAP68, CFL1, CHAT, CHEK1, CHKB,
CHORDC1, CKAP5, CLNS1A, CLP1, CLPB, CNPPD1, COA4, COL27A1, COMMD9, COPB1, CORO1B, COX8A, CPSF7, CREBZF, CRY2, CSKMT, CTR9, CTTN, CUL5, CWC15, CWF19L2, DCPS, DDB1, DDIAS, DDX10,
DDX25, DDX6, DHCR7, DIXDC1, DLAT, DMRT2, DNAJC24, DPAGT1, DPF2, DPP3, DRD2, E2F8, EED, EFNA4-EFNA3, EI24, EIF1AD, EIF4G2, EMILIN3, EML3, EMSY, ENSG00000256591, ENSG00000258529, ENSG00000284057, ESRRA, FADD,
FAM111A, FAM111B, FAM168A, FAM76B, FAM89B, FAR1, FAT3, FBXO3, FDX1, FDXACB1, FEN1, FIBP, FOXI1, FOXRED1, GATD1, GJC3, GNAT3, GNG13, GPR12, GPR137, GTF2H1, GVQW3, H2AX, HARBI1, HIKESHI,
HINFP, HIPK3, HMGB1P1, HMX2, HMX3, HNRNPUL2, HOXA2, HOXC4, HOXC5, HSD17B12, HTR3E, HYLS1, IFT46, IGHMBP2, IL13RA1, ILK, INCENP, INTS4, INTS5, IPO7, ITPRID1, JRKL, KAT5, KBTBD3, KBTBD4,
KCNIP4, KCNQ4, KCTD21, KDM2A, KIAA1210, KLC2, KMT2A, KMT5B, KRT2, LAMTOR1, LANCL3, LBHD1, LIN7C, LOC114841035, LRFN4, LRRC56, MACROD1, MADD, MAP3K11, MARK2, MED17, MED19, MEN1, METTL15, MOB2,
MRE11, MRPL11, MRPL16, MRPL21, MRPL23, MRPL49, MSANTD4, MTA2, MTCH2, MTMR2, MTRES1, MUS81, MYMX, NAA40, NADSYN1, NARS2, NAT10, NCAPD3, NDUFC2, NDUFS3, NDUFS8, NDUFV1, NEB, NEU3, NFRKB,
NKAPD1, NLRX1, NPAT, NUDT22, NUMA1, NUP160, NUP98, NXF1, OMG, OSBP, OTUB1, PAAF1, PACS1, PAFAH1B2, PANX1, PATL1, PC, PCF11, PCNX3, PCSK7, PDCL2, PDE2A, PDSS2, PELI2, PELI3,
PEX16, PGAP2, PHF21A, PIK3C2A, PIMREG, PITPNM1, PLEKHB1, PLEKHG5, PNPLA2, POGLUT3, POLA2, POLD3, POLR2G, POLR2L, POU2AF2, POU2AF3, POU2F3, POU4F1, PPFIA1, PPP1CA, PPP1R14B, PPP2R1B, PPP2R5B, PPP6R3, PRDX5,
PRMT3, PRPF19, PSD2, PSMA1, PSMC3, PSMD13, PTPMT1, PTPRT, PUS3, PWWP4, QSER1, RAB1B, RAB39A, RAB6A, RAD9A, RASSF6, RBM14-RBM4, RBM38, RBM4, RBM4B, RBM7, RCE1, RDX, RELA, REXO2,
RGL1, RGS21, RNASEH2C, RNF121, RNF169, RNF214, RNF26, RPS6KA4, RPS6KB2, RPUSD4, RRM1, RSF1, RSPO4, RTN3, SAAL1, SAC3D1, SART1, SCYL1, SDHAF2, SDHD, SELENOH, SF1, SF3B2, SH2D6, SIK2,
SIK3, SIRAL1, SKOR1, SLC17A8, SLC25A31, SLC29A2, SLC35F2, SLC35F4, SLC37A4, SLITRK4, SNX15, SNX19, SOBP, SPCS2, SPINDOC, SPTBN2, SPTY2D1, SRL, SRSF8, SSRP1, STIP1, STX5, TAF1D, TAF6L, TAMALIN,
TAS2R10, TAS2R38, TAS2R42, TAS2R60, TBCEL, TCP11L1, TERB1, TEX12, THAP12, THYN1, TIMM10, TIMM10B, TIMM8B, TIRAP, TKFC, TMEM109, TMEM123, TMEM126A, TMEM126B, TMEM134, TMEM135, TMEM138, TMEM179B, TMEM216, TMEM218,
TMEM223, TMEM25, TMEM258, TMEM9B, TMX2, TNFRSF25, TOLLIP, TOP6BL, TPCN2, TRAF6, TRAPPC4, TRMT112, TRPM5, TRPT1, TSG101, TSPAN4, TSSC4, TTC12, TTC9C, TUT1, UBE4A, UBXN1, UEVLD, UQCC3, USP28,
USP35, USP47, VEGFB, VPS11, VPS26B, VPS37C, VPS51, VWA3B, XNDC1N, YAP1, YIF1A, ZBED5, ZBTB3, ZBTB44, ZDHHC24, ZDHHC5, ZFP91, ZFPL1, ZNF143, ZNF195, ZNF202, ZNF341, ZNF408, ZNHIT2, ZNRD2,
ZPR1, ZW10
